Organism: Homo sapiens
Source: HGNC gene groups

Members (2):
- MIR3198-1
- MIR3198-2

Gene group: MicroRNA MIR3198 family (MIR3198)
Identifier: HGNC group 1870
Parent terms: subgroup of MicroRNAs (MIR)
